Organism: Homo sapiens
Source: miEAA, miRWalk GO mature

microRNAs (32):
hsa-let-7b-3p, hsa-let-7b-5p, hsa-let-7e-5p, hsa-miR-101-3p, hsa-miR-103a-3p, hsa-miR-125a-5p, hsa-miR-125b-5p, hsa-miR-1260b, hsa-miR-130a-3p, hsa-miR-148b-3p, hsa-miR-155-5p, hsa-miR-16-5p, hsa-miR-192-5p, hsa-miR-21-5p, hsa-miR-215-5p, hsa-miR-221-3p, hsa-miR-26b-5p, hsa-miR-29b-3p, hsa-miR-301a-3p, hsa-miR-302a-3p, hsa-miR-30c-5p, hsa-miR-320a-3p, hsa-miR-335-5p, hsa-miR-423-5p, hsa-miR-454-3p,
hsa-miR-615-3p, hsa-miR-744-5p, hsa-miR-877-3p, hsa-miR-877-5p, hsa-miR-93-5p, hsa-miR-935, hsa-miR-98-5p

microRNA set: GO0060173 limb development
